Organism: Homo sapiens
Source: TFLink, small- and large-scale evidence (part 1 of 2)

Targets (5923):
CPSF1, PPP6R1, ATMIN, AMN, MCOLN1, KNG1, NSD3, INTS12, SENP3, PPP2R3C, PNRC2, SLC49A3, RFC3, CFAP90, PUSL1, CTNNAL1, XXYLT1, RUNDC3A, LAP3, VPS33A, SUGP2, RNMT, RRAGA, DDX19A, NAPB,
NDUFA10, TNNT1, OAZ1, HDGF, C2CD4A, MTCH2, TAF1C, FBLN1, LPAR6, TGM2, APOC3, CS, ZDHHC4, CEP131, POLR2B, NUDCD3, PSPH, SLC35F5, TDP1, SCN9A, ACSM3, SREBF2, SLC38A9, SCP2, KLHDC4,
GMEB2, FAM131A, PHGDH, RCOR1, COX5A, TMEM198, CUTA, LRRCC1, MARCHF6, CERK, AXIN2, KLHL24, TMEM123, KLF6, DNAJB4, TOR3A, HMCES, LEO1, CDC50A, SLF2, ZNF419, SGO1, TIA1, TRIM67, PECR,
PRKCZ, ACVR2A, BORA, PRAG1, DYNLT3, TSC1, DUSP16, GAL3ST1, BCAP31, ARMCX6, CSTF2, BUB3, PITPNC1, RFC5, ALG9, MARS1, DFFA, LIPT1, LSM1, LTBP4, SPHK1, PCGF2, DGLUCY, PPM1A, AP2M1,
VEGFA, ERGIC1, RPUSD4, ANO10, F7, KDM2A, GSAP, TECR, HEXA, LDAH, ELMOD2, NAPA, RASA1, AFF4, RBM15B, RREB1, PDS5B, TMPRSS3, HMGXB3, HMGA1, MKRN1, RPP21, ZNF565, GAA, FAM174A,
ARSG, DAZAP1, ACAP2, OSBPL11, SLC31A1, F8, SUPV3L1, ATF4, ANKRD12, SYN1, ATP6V0E1, FAM174B, PEX3, TMEM248, SLC17A9, TRAM1, SART1, ZNF407, SPEN, BBS1, ORC3, ANXA5, MZT1, CEP76, CT62,
EDEM1, BCL7B, LHFPL5, APP, KDELR1, RPL17-C18orf32, RPS6, POC1A, GINS1, CPT2, GPR19, C3, NSMCE4A, FADS2, FUNDC2, STAG2, TMEM245, PDXDC1, RALGDS, TXNIP, MCC, FMO4, LGR5, ACSL3, PLA2G12B,
CYSRT1, CCDC122, ZNF253, PEX11A, NOL8, RDH10, ZDHHC5, PIGF, IFRD1, OSER1, SCUBE1, MTHFR, CARS2, ZNF106, STARD13, COMMD1, ZNF346, UGT2B7, TRIM74, SCAF11, CTSV, IL32, SMYD4, GLCE, UBAP1L,
NKAIN4, VPS41, SPTBN4, RAB11FIP4, ZNF564, GNA12, PRPF40B, RFX5, SLC8B1, ASMTL, IDH1, CDCA2, ATM, PCSK9, ZNF579, CREM, CDKN2C, KYNU, CITED2, PPP1R13B, ZAP70, LIAS, GAS2, CHRD, SDCCAG8,
YWHAE, STARD9, ALAS1, TK1, GALNT2, GIT2, ZNF543, SLC38A5, FXN, ZNF331, ATRIP, DNAAF1, SATB2, SHQ1, LRSAM1, DHX34, EHMT2, CDKN2AIP, LNPK, KIF2A, MTIF2, MIGA1, POP7, IL34, STX17,
GGA3, RPF2, CBX5, TENT2, GPS1, DNAJC2, BRME1, ZNF117, KLHL21, GIPC2, MS4A15, PEX11B, WARS2, IER3, GAPDH, SUN2, GPR3, ELL, TXNDC11, TXNDC12, SEC62, ZNF8, RGL2, RAP2A, DNAJC8,
MTOR, ADORA1, MRRF, NAGPA, ATP2A2, TUFM, SLC16A3, ABCC12, SMC3, ABHD14B, SNRPF, PDE12, ABCF3, TMX4, PYGL, MRPS17, ST20, PRMT2IP, ATG16L2, MAL2, RASGRF1, GUSB, ABHD11, GALNS, HK2,
TRAPPC10, SCAND1, SRSF2, NDEL1, ZNF780A, RABGAP1, USP31, ENC1, CCDC9B, CNIH2, DIO1, P2RX4, GBX2, TAOK2, TSPAN9, GLMP, AP1S1, EEA1, SUDS3, ZNF713, CDKN2B, HPS1, RHOB, SLC13A3, MICAL3,
LONP1, STK35, ALDOC, SLC35E2B, EP300, ARHGEF39, ZNF528, AP1AR, PKNOX1, MOCS3, TUBA1B, HM13, TIMELESS, HUS1, OLFM3, CLK2, SLBP, COMMD5, C2CD2, WAS, CNOT8, ATP5PF, FANCA, DCTPP1, SPAST,
PRDX1, FGFR4, RUSF1, FRMD6, FBXO43, MAPDA, GTF2H4, RIOK3, HP, GOLIM4, ORMDL1, RNF24, CNP, MEF2A, MYD88, TSSK6, SELENOP, EP400P1, EEIG1, GFM2, PRPF18, SUOX, ZNF79, CLEC16A, DHX16,
DCDC2, ARHGAP40, PPP3CC, DCP1A, TRIM39, CALR3, RBM45, CHD9, TRPV2, COA7, AKAP10, RPSA, EARS2, EEF1G, SLC3A2, EEF1AKMT2, ANKRD16, TCEAL1, C12orf43, PRKCE, SNAP23, CTHRC1, RBMX, PIH1D1, SLCO2A1,
EGLN2, ZNF322, H2AZ2, SDR39U1, BMPR1A, PRPSAP1, PSMD7, SMARCD1, CSNK1A1, SHBG, NLN, KCNS2, MRPS18B, CNIH1, ZNF281, WDR45, EMC6, HNRNPM, STT3B, CLDN7, CTSA, SLC12A2, CCT2, SFXN4, COPZ1,
MRPS10, SCAMP4, ZNF782, ROBO4, CDH24, SCLY, EFCAB11, KATNBL1, ATP6V1H, AGPAT1, BRI3, MUS81, AMDHD1, ZCWPW1, RPL4, NUP188, METTL16, NOM1, USP14, SGSM2, SIDT2, GINS3, FAM8A1, PNPLA8, RESF1,
ZNF57, DTX4, ZNF555, COX17, LSS, XPO6, EFCAB14, UBE2D4, YAF2, TBC1D1, GUCY1A2, RPL27A, PRKAR2B, ZMAT3, EPN1, ACOT6, CNPY4, HMGN4, ABCA4, CES1, HNRNPC, TFPI, SEMA4C, GNB1L, NCOA3,
NOS3, H2AZ1, PTGR2, ABI1, SLC34A1, RCL1, VAC14, GPHRA, KNL1, IGHMBP2, PPM1G, C1D, DEAF1, TRIM33, PPP1R35, KIF15, RORA, CDC27, UQCC5, UBE3C, PPIF, PMFBP1, IPO4, WDR83OS, RNF123,
ZNF3, CTBS, KCNK12, LLGL2, PLEKHH3, CCL15-CCL14, RAD51C, PHF20, RFC2, ILF3, LRWD1, MFSD1, CUEDC2, KIAA1217, ARX, MRPS15, UGT1A1, CFAP68, SMARCA2, OTUD1, DRAM2, SEL1L, TIAL1, DAGLA, H2AC11,
EI24, CADPS, TP53INP2, ATP6V1G2, FCHO1, AK2, DPP4, KBTBD2, STUM, DTD2, LAMTOR4, NSUN4, KYAT1, DAD1, ZNHIT6, GAN, RAB7A, OSBP, MYO1C, ZNF232, SOAT1, MLYCD, BLOC1S1, WWP2, WEE1,
GSDME, MAST1, NTHL1, SLIRP-OT1, AKAP1, HRAS, SLC25A16, DHRS2, AKAP12, DHCR7, CLTC, SIX4, TNPO2, RPL9, PNPO, STT3A, RBM17, NAT10, APOC2, AP4B1, RAB39A, ILKAP, ZNF438, CCDC146, TEAD3,
ZCCHC4, SPRY2, G6PC3, ODAD3, FLCN, SH2B2, LIG4, SLC6A6, RPL21, RPS11, CYTH1, SAR1A, GLMN, CAMK2B, PDZK1, GET1, TSPYL2, SLC25A15, FTH1, LAMTOR1, RABL2B, PIGQ, TSLIG3C, BCL2L1, PFKFB2,
FBXL17, TMEM186, KIF1B, CPED1, ARFGAP1, CYCS, GPN1, CDK4, SCAP, NFIA, MAPK3, BBC3, CALM1, CAMTA1, FAM135B, CILK1, TMPPE, ASAP1, PRMT7, FBLL1, CCNC, CCDC85A, GINS2, RAP1GDS1, EDEM2,
EXT1, CHCHD1, SF3B6, TMEM42, SCG2, TNFRSF14, DUS3L, ITSN1, GIT1, BUD13, POLR3E, RPL35, TGIF2-RAB5IF, RBX1, ZC3H3, HNF1B, TIMM50, RPS25, ASGR1, PPP2CB, TRMT1, SMARCC2, ZNF180, NAGK, VSIG10,
TMC7, FBXO25, MAP4K1, UBE2O, STK24, SLC25A10, SLC2A4RG, F3, CCN1, RLF, TEX2, ATAD1, FMNL3, RPL7A, C4orf46, C18orf32, NOCT, MRPL42, INIP, NR6A1, AP1S2, TDRKH, EPOR, PTPRH, NOD2,
KLLN, CCDC25, UBXN1, OGDHL, EMC7, SMDT1, BDP1, PDLIM1, ZMYND8, WRAP53, WASHC2A, CALM2, CEPT1, PPP1R12B, ANAPC10, SOCS6, GCLC, ADGRG3, IST1, PSORS1C1, FABP5, CRK, DSP, TNS3, CTNND1,
THOC2, THBS4, RBL2, CBX6, FRS3, TPH2, NELFA, MTMR12, TRAPPC9, FKBP14, THAP2, HOMER2, SUV39H2, TTL, TOR1AIP2, POLE2, PDXP, SLC25A46, TEAD4, EPAS1, ENO1, YPEL3, WDR11, MTREX, NDUFS2,
DMAC2L, LTAP1, DNM2, MNT, KLHL9, DDAH2, KIAA0825, CAGE1, SARAF, UBXN6, HIBCH, TUBB2A, TMEM167B, CYP24A1, KRT36, SLC2A4, TIMM22, ASB8, ATP6V0A1, SELENOT, RPL18, GCN1, ACY1, DNER, NDOR1,
SYP, TATDN2, SART3, RAP2B, SLC41A3, SERTAD3, ALG5, SERPINA11, ALDOA, RC3H2, COPS7B, B4GALT2, LAMTOR2, SLC8A2, LZTR1, MDH1B, PFAS, HMGN2, CDKN3, SLC20A1, PANK3, SLC25A36, UBAP2L, TAFA2, KRT18,
ZBED8, GNL1, GGPS1, CLP1, DENR, KLHL32, ZNF622, PNKD, ZNF316, CC2D1B, DCAF4, ANKLE2, MCM8, BCAS2, PWWP3A, NPC2, CAMLG, MYO9B, SNTG1, SENP8, FRY, ARK2N, FLOT1, ZNF460, ZBTB34,
TIMMDC1, CAPS2, DRG2, UBE2D3, BORCS7-ASMT, MTX2, SYNGR4, ABHD18, MRPL55, STXBP2, FAM117A, RESP18, CHPF, DCAF6, PKD1, MAP3K8, RPS16, ALKBH5, GALK2, GUCD1, CLPSL2, FAM117B, E2F2, COX4I1, VMO1,
CABLES2, PET117, STYXL1, ZNF382, SMIM12, STRIP2, ZHX1-C8orf76, PHYH, MYL6B, CCNL1, DZIP1, CDK6, BBLN, GPR21, SGK3, API5, RCN1, METTL5, MEST, SMG1, WASHC4, RNF145, TP53, RPS6KA1, NXN,
LIMK2, PEX10, IRF9, RIMOC1, FAM220A, EXTL2, ZNF2, SAMD10, MEIS2, HAGHL, RADIL, PRKAB2, VNN3P, RCAN3, LAPTM4A, ATG4D, SLC13A5, TRIP11, CCDC51, DGAT2, FAM199X, POLR2A, ZDHHC1, XRRA1, MCM7,
FNBP1, TREX1, AGL, LRMDA, DCTN4, SNRPN, CRIM1, TMEM177, UNC13A, EVL, NT5M, YPEL5, CPB2, MRPL47, CCDC38, HGSNAT, TMEM82, IVNS1ABP, SPICE1, ADGRA3, WDHD1, DYNLL1, RMND1, SLC6A12, RNF13,
COMMD2, HS3ST2, BPNT1, CD247, CDIP1, CREBRF, GDI2, DNAH11, FOXP4, MFSD2A, LEMD3, SLC37A3, UVSSA, PSME3, TOMM34, DDN, SLC1A5, UNC45A, BCL7C, ACADM, ZNF398, SLC39A3, PLA2G6, CFAP410, TMEM256-PLSCR3,
ITGB4, METTL2A, NHERF1, BBS9, PRP4K, HVCN1, RCOR3, C1QTNF1, PDE9A, TCP11L2, MAPK13, RNF170, CCNT1, TADA1, LRRC27, KLHL28, GPR137C, C1orf35, OSBPL8, ZNF627, CLCC1, CLUL1, ZNF668, RAB5A, ZNF672,
NAE1, ZNRF3, EAPP, CAMK2D, ACVR1C, ERCC5, EPB41L5, APOL6, COPS3, PNLIPRP2, ZNG1C, TUBB3, CCDC66, KLHL5, PRMT5, OGG1, TANK, ADSL, SNX1, MCMBP, ELOVL1, PAN2, EPS8L2, SHF, RAMP1,
EVA1A, WDR41, EIF2B5, GLYCTK, GPR108, CEBPZ, IQCB1, EHMT1, SPTAN1, HSF4, TIMM13, CXXC5, EEF1AKMT4, GATB, ZNF620, NPLOC4, TXLNA, CTXN2, WDFY1, FLVCR2, TOPORS, CFAP206, ARHGAP4, LRPAP1, DOLK,
MLXIPL, RGS19, ZNF652, TBCCD1, CALM3, CCT6A, C5orf24, YIF1A, AFG3L2, TRIB3, BRF2, LPIN2, KRTAP5-7, VWCE, LONRF3, USP53, CAPZA2, NGLY1, PUS7, GLUD1, SPRYD7, ZNF7, TMX3, MYO18A, GALT,
IBA57, PPP1R12A, TBC1D12, HDAC11, FAN1, MOGAT1, UBE2D2, ZSWIM7, KHNYN, GGNBP2, MARCHF8, MRPL51, DENND4A, DDC, RUVBL1, CBFA2T2, CDK11B, ALB, AGT, CUL4A, NPRL3, GLDC, PER1, CREBZF, ITPKA,
CELF3, ABCB6, ZNF792, RMND5A, ITGB1, PIERCE1, MIOS, CHRNB1, NUFIP2, GTF2F1, KLHL38, YIPF6, IL1RN, DPY19L4, PARM1, EXOC4, SLC30A6, RBM28, SLC5A2, HID1, STX3, KPNA2, PBK, STIL, TTC7A,
SULF2, GTF2A2, FRA10AC1, PRPF38A, NDC1, PPIP5K2, ASPH, FTL, CENPF, MAPK1, APOA5, PA2G4, RGS14, SMAD6, SYT7, MED26, RASSF4, RBBP6, MCRS1, AGFG2, ZNF778, SSR2, TF, STK11IP, CLN3,
BBOX1, OSCP1, LRRC8A, RRP1B, ZNF490, CHM, PDZK1IP1, ANKRD53, INTS5, SCG3, SIX5, SAAL1, LRRC37B, CERS5, DDB2, SLMAP, MAP3K12, HAO2, GPD1, NCAPH2, WDR74, AP2B1, AZIN1, POLE3, DHX8,
POLH, HAUS6, SACK1G, PRKCSH, USP42, TMBIM6, NKD1, COQ9, VPS16, REXO1, NPAT, TBC1D19, TJP3, NOP58, AP1G2, DGAT1, SYT8, CNNM4, ST6GALNAC6, TUBGCP5, DEPP1, TOGARAM2, RAB3D, ENKUR, CRLF3,
ZC3H7B, ISY1, FHL2, XRCC2, HSPA9, TCEA1, AGTPBP1, ZNF649, MAK16, ERI2, ASF1A, CORO1C, BRWD1, SERPINF1, H2BC5, PHF13, CAPN7, YIPF3, PKP3, PIAS4, KIAA0232, CCZ1, SSR4, PACC1, NKTR,
CEP63, MAP2K2, PGRMC2, GNB2, DENND10, TGFBR3, CCDC22, EVI5, PDE4C, LIMD1, EPHB4, CIDEB, ZNF71, LIN54, ZNF282, ZNF827, OSGEP, DNA2, CCN2, GDF15, WASF1, COPS6, RNASEK-C17orf49, VGLL4, SNX27,
PPP2R5A, GRSF1, SRFBP1, UQCC1, TENT4B, CHPF2, NCBP2AS2, CMPK2, RALY, UHRF2, DVL2, MATR3, NABP1, SORL1, DHCR24, MAPKAP1, CST5, CMTM8, TMEM144, ADAT3, PTK7, XRCC3, FBXL19, SVIP, SNN,
TTC1, TP53INP1, COMMD6, PSMD1, RPL34, ID2, RNF103, AASS, PLS1, RAD52, MSRA, PDHX, CLIC4, PFKM, ATP5MC3, APPBP2, OSBPL2, MRPL3, RPS19BP1, SIGIRR, TBCD, LUC7L, CTSD, SIL1, ATP6V0D1,
PIGP, ZNF280D, ANKRD17, AP2S1, CHMP2B, IL6R, POMGNT1, MVB12A, UTP18, HRH3, SPACA6, MSL2, HNF1A, SRSF7, CDK7, MAP4K3, ACTN1, MRPS21, NDUFA12, PIM1, FBXO2, SMURF2, DENND6A, EXOSC6, TMEM150B,
SLX4, TLX2, TCFL5, ZNF740, ARL14EP, TECPR2, RBBP9, MPC2, RGP1, EIF3K, VGF, RLIM, TMEM126B, PLEKHG2, ZNF865, NARF, SNRNP27, NUCB1, DOP1B, CRIPT, TLE3, ST6GAL1, VAT1, PSMA7, ZFTRAF1,
ANKRD11, SENP1, HNRNPH3, EIF2B3, SHLD2, CSNK1D, FAM228B, RFT1, TIMM10B, MMUT, GALNT4, GTF3C3, GLUL, FRAT2, APBB2, MBTPS1, MAP2K7, FIBP, BRAF, EXOSC3, IKZF4, SDF2, DIP2B, QARS1, RACGAP1,
RIPK1, GRINA, PTGES3, SOX6, SRSF6, PYURF, PPP1R15A, LEF1, GNL3L, TACC2, SRSF10, PGBD5, ZNF775, THUMPD2, NDUFV1, RDH14, IER2, PARPBP, DUS4L, NOXA1, ROBO1, ZNF709, PDK2, CCDC91, TRAPPC3,
STPG1, HACD3, CCDC47, SETD9, N4BP2L1, FAM186A, UBAP1, COL9A3, ZNF24, SNX15, ATRN, ITGB8, CTNNB1, PRPSAP2, UBQLN1, LRP6, PRDX6, TMA16, STX16-NPEPL1, SERPINE1, CKLF-CMTM1, CDK11A, PEG3, EEF1A1, RGN,
PPP1R3C, GTPBP3, PHF7, NDUFS3, COQ8B, DDIT3, ULK4, FASN, BORCS5, DIMT1, ARHGEF37, TAF9B, TM7SF2, MBTPS2, CTDSP2, ELOVL7, OTUD3, DLG2, HSPA1B, CHRNA4, B4GALT4, ECSIT, COA4, PHF3, ARMCX3,
ZNF503, ATE1, CBX4, PGGT1B, TIGD1, TGFBR2, BTBD19, TMEM132A, FKBP4, MSRB2, TTI2, KICS2, TRMT5, TMEM169, RGS3, NAB2, EAF2, RPS3A, BRIX1, NTAQ1, NOC4L, SPON2, FMO5, IMP4, PROZ,
CHRAC1, C3orf52, ATP6V1G1, TMEM255A, HES4, AHI1, G6PD, ARL5B, NF2, REEP3, CHCHD3, MRPL27, ACTR3, LOX, ZFAND1, MAU2, BTG1, FBXO42, H2AC14, TBC1D31, RFESD, NR2F6, RNF227, SSR1, TM2D3,
UCN2, PTAR1, FABP3, MUTYH, REV1, H2BC17, DOCK6, MINDY2, MRPS11, TIGD6, KHDRBS1, RPP30, ACSM2A, LGALS1, ACOT1, PTBP1, C22orf39, G2E3, RAB26, GNPDA2, MORF4L2, MYO5C, TELO2, VPS26C, USH1G,
YIPF2, FNTB, AANAT, LARP7, RER1, EHD1, RPL23, KLF16, USP1, GPR107, EXTL3, TAF5, FMR1, MPHOSPH9, AIMP1, RNF8, SNRPA, PCLAF, TTC3, CRIPAK, CNOT9, ARLN, STARD4, KLF10, CHKB,
IFT56, RNF149, NLRC4, DYNC1H1, SLC51B, RRP36, HHATL, DYRK3, EPHX2, NUB1, ZNF91, FAM3C, ANAPC13, MBNL1, ZNF696, SEC14L6, GIGYF2, TTC21A, CYP51A1, SAMD4A, GCKR, POLR2C, BCAS3, FIG4, GRAMD1A,
EXOSC8, PRDM10, ETFDH, RALGAPA1, TGOLN2, YBX1, TMEM63A, GPR35, RPP25L, BOD1, DDX55, WDR26, PUM1, MALT1, DPAGT1, NPDC1, SLC12A7, SPRED2, ADAT2, MRPS33, NOS1AP, TOMM6, SIRT6, KDM6B, HERPUD1,
DEFB1, TPST1, SRBD1, DDHD2, ARHGEF1, TMEM79, RNF128, PPAN, UBE2Q1, EIF6, CFDP1, GBA2, HNRNPR, BLOC1S6, ING3, DBI, AAAS, BNIP1, RNASEH2A, TMC6, RNF19B, COA1, ZFP30, THAP5, PDE11A,
UPP2, ARMC7, NOA1, SLC25A25, SRP14, PER3, LIMS2, ZNF468, SH3GL1, PRRT1, GYG1, ZSCAN12, STARD6, RPAP3, MTMR14, NR1D1, SOWAHD, ACIN1, VEPH1, MFF, TPD52L2, FNDC3A, RNF4, TPRA1, ESF1,
STX6, UBASH3B, MZT2A, HSD17B6, NME4, NCKAP5L, RAB2A, STK32C, MORF4L1, PCTP, GET4, LMNB1, CRBN, GTF2H3, SAMD8, BEX3, ACSL6, NEDD4, IMPDH2, SPRING, NPHP3, FANK1, C12orf57, RNF38, LPP,
METTL26, MAD2L1BP, FBXO34, CNIH3, USP36, UTP3, CPD, CAPZB, TOM1, AURKAIP1, RCBTB1, NDUFC2-KCTD14, SNRPD2, EIF3A, ROMO1, OPTN, STEEP1, KLHDC10, THSD4, MPLKIP, NFYB, LPCAT1, GPRC5C, MYDGF, FBXW9,
ADPGK, GHRL, UGT2B10, PAPSS1, MRPL41, ISG15, MGAT5, ELOA, YY1, ELF2, TMEM45B, EIF2D, MFSD11, GNAI2, ZC3H12A, HNRNPD, IDH3G, KRI1, ZNF527, SMC6, GRIA2, B2M, ZSCAN9, STAT6, TRIM69,
FBXO31, PLEKHA8, KIF16B, CD70, TOP3A, DNAJC19, SYT14, EDF1, DYM, MAP2K1, RPL7, TSC2, RAB3GAP2, JSRP1, SLC27A5, MTRF1L, STXBP5L, TOP6BL, LMNTD2, HIVEP2, GPX4, HELQ, GSK3A, BABAM2, MED15,
TPMT, SNW1, SMARCAL1, CIAO2B, ATP6V1B2, FBXW4, BRD2, ATP6V1D, SNX13, THOC5, ADAM28, AGAP3, ULK3, SERPINA10, ZCCHC8, POLR2J, STAB1, THAP6, YJU2B, MRPL58, FN3K, ACLY, ETFA, UBA6, TMEM214,
EBAG9, CMTM4, BLM, ACOX2, FADS1, KAT6B, SLC26A2, VAPA, FGD6, MRPS28, DDX27, USP32, ANKRD26, EPHA2, BKGD, ANKRD50, ABHD16A, PDF, ZBTB10, SDCBP, ECI1, GGT1, DLG5, RNF181, ACSL4,
C2orf42, TSKU, PEX26, SERPINA12, MTFMT, RPS6KC1, KANSL1L, RETREG3, ATXN7L3, SBDS, PRKACA, SUMO1, DDX5, WDR59, MIMS1, AGA, EIF2S3, GUF1, ZCCHC2, SIRT1, LYRM1, RPL26L1, SEPTIN9, S100PBP, ARMH3,
ZNF544, BCKDHA, WSB2, DUSP11, TNFRSF10D, FBH1, ZNRF2, POGK, ZBTB24, IPO11, ZNF554, PLCH1, KLHL8, RIDA, VAV2, RNFT2, ZNF23, CIRBP, OAS1, KRTAP10-4, SMIM29, MAG, SH3GLB2, TTLL5, SFI1,
TRPC7, SCML2, RELL1, TAF1, TFAP4, CASTOR3P, NLRC5, ANKRD24, TUBG1, CAT, DAB2IP, CYB5A, CHD2, ASAH1, SOCS5, CEP350, PKD1L2, RFNG, RAB4A, RMDN2, DDX10, DEDD2, NCAPG, ZPR1, UNC93B1,
IFT81, BTF3L4, ASPHD1, PCSK1, CIPC, CCAR1, FAM107B, NPTN, ARHGEF16, BNIP3, APPL2, AGFG1, ALG10, RC3H1, BRD8, CAB39, GDAP1, CC2D1A, GSDMD, TMED10, BIRC6, WDR62, SNRPE, ABCA1, ODC1,
TPD52, CCL20, CDH23, SEC14L5, IDNK, POT1, AKAIN1, TGFBI, ARMC2, STEAP1, TRAPPC6A, DDA1, ATP1B3, TULP4, CHSY1, CCT7, PRICKLE4, GART, PRR5L, TRIO, CLUH, NRIP1, BMAL2, HSD17B11, CTSB,
TDP2, FBXO32, SIAH2, MAPK11, HMGCS1, FOXD1, IKZF3, PANK1, MROH1, KCNAB2, SVIL, IFRD2, ZC3HC1, CORO7-PAM16, EIF3B, ZNF410, GFER, TNRC6A, MIA2, MDC1, C2CD5, KAT7, RAB29, DHX32, SUPT16H,
DMAP1, INTS10, SCRN2, KLHDC8B, RORC, CDV3, CAMKMT, DDX18, BAG4, TTC31, RPS18, ANO6, ITGA9, PLEKHJ1, ORMDL3, VPS18, PRCP, CLCN5, ARG2, TMX1, ANKRD1, FAAP24, PGAM5, UBE2I, STIM1,
HRH1, SLC25A38, ANXA9, PDIA3, FOXN2, SON, CEP57L1, LSM11, C19orf25, TMEM126A, POLR3D, MIEF1, NDUFC2, APOC1, TMEM232, PCCB, SLC39A5, RPLP0, TMED8, SPG11, ITGAL, CCDC107, APOC4, PBRM1, DCTD,
SOCS3, ZNF337, GSTO1, SKA1, SRXN1, BCL2L11, SLC11A2, FOXM1, SMARCC1, GARRE1, PHAF1, SBNO2, NUDT3, DCUN1D3, SBNO1, CHMP5, C15orf61, CTDP1, DDX3X, B3GALNT1, NDUFS1, BCL6B, ZCRB1, C2orf72, EME1,
VPS72, ZNF600, CCDC102B, MYBBP1A, PLD3, PPP2R3B, TBC1D9, TMEM178B, NOC2L, PIK3R1, VPS9D1, MARCHF2, COMMD9, DGKG, OBSL1, SPOCD1, ACACA, CAMKK2, TNFSF12, FAM76A, RXRB, ACTL6B, FBLN7, R3HDM2, PSMD8,
RITA1, KIF20A, GPALPP1, RPS27, H3C1, MAST2, MRPL9, GON7, CCDC177, PER2, ASPSCR1, CCND1, SMIM26, TMEM145, SMURF1, VDAC1, SPHK2, GLRA2, PSMA5, PSMD14, EXOC3L4, WWOX, MEX3C, HSD17B8, SH3D19,
NUDT16, RAB5IF, SLC24A1, H2AX, IFT38, SLC60A2, CTDSPL2, CCDC14, SPATA1, C4orf33, SPIDR, NDUFV3, MRPL35, TAFA4, SCD, ZNF638, FCGR2A, PFN2, COQ8A, EXOC2, BRD3, AOPEP, TGFBR3L, ALYREF, HYOU1,
CDC42SE2, MRPL36, STX4, USP22, AVIL, TTLL13, NARS1, PHKB, HIVEP1, LRBA, OSBPL9, GIN1, OXLD1, MCRIP1, WWC2, WWC1, CDC42SE1, ZNF250, NKIRAS2, SWI5, TATDN1, RELB, ANO8, TTLL11, NEK3,
TNFAIP2, CLDN16, MACF1, PSMD2, HSPA2, SSR3, ZNF217, NEU1, ZNF221, RRP1, ASB1, TMCC2, PYCR1, LEAP2, PRPF8, NHLRC1, AKR1C1, GPCPD1, RNF11, ATF7IP2, RASD1, MITD1, HSPB1, ZNF644, CLPX,
HAUS2, CCR10, RAB5C, FN1, GNPDA1, GSX1, RAG1, PRLR, LRRC57, RBSN, GOLGA2, TST, HOOK3, SND1, ASH1L, BCDIN3D, AGO4, LRP2BP, C9orf43, LCK, SIAE, LTO1, METTL8, BTBD16, EBF4,
KHK, ARL6IP4, SLCO4A1, ZC3H4, COA5, SLC20A2, ABHD5, TNS2, SEPTIN11, YARS1, EIF3F, SMIM15, SEMA3G, MYO15B, EIF4A3, SSUH2, PHB1, STARD3, TSNAX, ZNF628, PSME4, PTPRN2, SLC19A1, CDC123, HSPE1-MOB4,
NRIP3, SLC12A6, B3GAT3, ANKRD46, SMARCA4, FBXO11, TRAF2, ABCC4, TRAPPC6B, CLASRP, TMEM43, SSH1, FAM110A, BTBD10, ABCA3, ADGRG7, SOX7, TPP1, NEDD4L, ITPR2, RIOX1, ENKD1, RCCD1, SLC7A6, SLC43A1,
LUC7L2, DHX37, H2BC14, PIK3CB, ZNF507, DNAJB12, FAM86B2, ARHGEF28, HSD17B14, OSBPL6, ABCD1, ADSS1, CCNL2, ANKRD2, IPO13, EIF3G, SLC71A2, PGBD4, SZRD1, SNAP47, PGBD3, CNNM2, GOLGA1, PDCD2L, FBXO4,
GCFC2, MLLT3, FAM168B, CBLN2, CARD10, ALG6, HHEX, NKX2-1, TRIB1, KAZALD1, INHBE, MOGAT3, UBOX5, HEXB, MAPK8, CCNYL1, TMEM258, UMPS, ADAP1, DHDDS, FAM78A, PIK3R3, SLC44A4, PUS1, TEF,
SGTA, C8orf33, FDFT1, HEMK2, ZNF587B, CRY1, FGD4, CACNA2D4, RSPH3, TAMALIN, RNF126, USP39, COXFA4, SOX12, SIRAL1, MYLIP, ANXA4, IKBKG, GABPA, UNC79, COX7A2, GTF2I, ABCC6, SMARCD2, SMOX,
TRPM7, GOLGA8A, L3MBTL1, DTD1, LAMP1, CD320, KCTD9, TYSND1, ARFGEF3, MEPCE, GGCT, FLAD1, A2M, TRIM8, CCDC142, SKIL, NLE1, ATP5MC1, SCGB2B2, IGF2R, REX1BD, UQCC4, RAD50, RTL10, MRPS16,
COPS8, IRF2, WDR19, SLC25A3, ACTR1B, TFDP1, MYBL1, PUS10, LRIG1, PEDS1, FKRP, CDKN1B, MCAM, U2SURP, WIZ, CUX1, UXS1, KATNIP, LCN15, YTHDF2, ZNF823, DDX51, GEN1, SUPT3H, CYP4F3,
YOD1, ZBTB37, FERMT2, TMEM9B, PIGV, RPS10-NUDT3, H6PD, NFU1, SRSF3, ZNF615, PDGFB, SMAGP, SDHAF3, DLX6, IDUA, USP9X, GTF3A, MYH7B, SAC3D1, TFEB, HEATR4, TMA7, ERC1, RASSF1, CATSPERG,
GCSH, SDK2, BIRC7, CFLAR, BPNT2, EHHADH, RAF1, CRYBG1, AP3B1, COL9A2, APOB, CENPU, ZNF781, BIN1, KATNAL2, CASP2, TOMM5, SPINK9, PROSER1, TM7SF3, CEACAM1, ZNF878, ZBTB42, HSP90AB1, AKR1A1,
APOH, CERS6, ANKRD37, SLAIN2, OGFR, PSMF1, CCDC86, PLCXD1, NSUN5, PYY, NSMAF, PAAF1, GPN3, MAZ, TUBB4B, OSTM1, SLC25A51, TESC, UCKL1, RELT, SLC28A1, MYOM3, RXFP3, CHCHD10, PSMD11,
FAM193B, WBP1, MGAT2, PALMD, PTEN, CYP2D6, RBM27, TFB1M, EXD3, MAPKBP1, TJAP1, AURKB, GNL3, EMX1, XYLB, FDXR, C17orf67, RPGRIP1L, ZFP36L2, ERN1, ADCK5, EIF3E, ATF7IP, MAPK6, HNF4G,
CCND3, DNLZ, USP47, WDR93, TKFC, TRIM28, IQGAP1, CD274, MED18, YJU2, KIAA1143, PDSS2, THPO, RFPL2, BCL2L13, RPL29, EPB41L4B, MOAP1, SSU72, PRRC2C, MTFR1, PPM1B, ZNF343, ITPR3, DIAPH2,
BARD1, STARD5, MTF2, BAG6, ZNF800, ZNF689, SH3KBP1, RBM39, XPC, TRIM24, HROB, TRAF6, USP3, NANP, MTUS1, CENPQ, NAA50, UBB, BCORL1, SHMT2, MIX23, TMEM147, ZNF136, SERTAD2, TCF7L2,
MYL12B, LZTFL1, TRIM32, LONRF1, CASZ1, ZNF485, KCNQ2, HIF1A, TAB1, NUBPL, ARHGAP22, DIDO1, CRYBG3, ATG4B, CPSF4, KMT2C, SH3BGR, IDI1, PAK2, GPR160, GPR158, RNF34, MAFA, NAT9, ARHGAP17,
RPS12, MYBL2, ATP6V1C1, GSPT1, EPS8L3, MCPH1, GARS1, SLC25A23, RPS5, ATP1B1, SMNDC1, SIVA1, TBP, MRPL32, TMEM268, EIF1AY, MAPRE2, GBA1, CKAP5, ORMDL2, SECTM1, LDLRAD4, CIB2, SPPL3, CDC37L1,
CRYZL1, DNAJC1, ZNF451, SQOR, RPTOR, ARHGAP11A, GCLM, PDE8A, DNPEP, EIF3J, HECTD3, ZNF354A, SLC71A1, TACO1, FILIP1L, STC2, NADK2, LARP4, PSMB6, BZW2, NOTUM, CEBPG, NMRAL1, CCDC121, C19orf47,
DBNL, TLE6, NFATC3, CELSR1, RASSF7, GPSM1, LTV1, H3C15, RASGRF2, METTL1, PTPRG, PPP1R12C, BMP2K, ALG8, ZNF248, NAP1L1, NDUFB5, ALG3, DTNB, BCL6, CNTD1, CCDC3, FAM111B, SHPK, RPS29,
SKI, INO80B-WBP1, SMG5, DNAJC12, MTG1, HMGN3, USHBP1, TMEM179, ZBTB25, OSBPL10, SRP19, ELOVL2, ZNF324, TMCO1, SAXO2, RENBP, WDSUB1, HMGB2, JAK3, ZNF524, PRSS51, RIOK1, RPRD1B, UBXN2A, HS3ST3B1,
HTR1A, CALD1, NANOS1, DPH1, OPRM1, ZNF12, WDR83, FOXRED1, CNPPD1, PCID2, GEMIN4, POLDIP2, CCDC157, STAT2, PARP12, TMEM11, SPOP, DGKE, SLC2A3, NUDCD2, PIM2, MRFAP1, RPS14, RAB11FIP5, PFKFB3,
JMJD4, IL1R1, SMPDL3A, CPLX3, CPEB2, ZKSCAN7, SEPTIN10, UBE2V2, STK17B, DNAJB11, PDP1, NEMP1, PDK4, MLLT10, SCLT1, ARPC2, ZNF326, PGAP6, MRO, PIGU, FBXO15, DEXI, SH3GLB1, CASP9, NME2,
ZNRF1, PPT2, EZH1, FZD5, GRK4, NDUFAF5, SOS1, USP4, FANCD2, H1-4, PRSS22, LLGL1, ANGEL1, MAPK8IP2, ASAH2B, SECISBP2L, ATPSCKMT, SEL1L3, SLC25A12, H4C1, SNAI3, PFDN4, ALKBH3, LSM14A, MAMSTR,
ADHFE1, NGEF, C12orf76, HLF, RHOJ, SPIN1, FUBP3, TRAM2, MACROH2A1, KDM3B, CALB1, CYP8B1, POLR3C, TAF9, TMPRSS9, ZFHX2, TULP3, AGGF1, ZBTB35, ETNK1, FUOM, MYORG, FAM185A, TRIM26, TTLL6,
VTA1, ALDH18A1, LRIG3, ANAPC15, ATG14, EXD1, ANKRD9, HNRNPF, TRIM37, KLHL12, PALM, TCOF1, TPM3, CNBD2, GGA2, M6PR, TRA2B, GOLGA7B, TRIM41, GTF3C5, PRKAR1B, HAAO, AHSA2P, RWDD2B, SLC25A22,
ENDOG, RING1, ZNF416, ZNF517, ESYT3, RBP4, UTP20, TGIF2, RNF130, STAP2, KCNC1, NIPSNAP2, NPC1, PARP10, SLC17A5, ATG16L1, CCNB1, RBBP4, SURF1, PLEC, HS1BP3, ELK4, ACYP2, CSPP1, KIFC2,
IL23A, APLP2, IL40, ATP6AP1, CABLES1, GZF1, CSAD, HGFAC, TSPAN4, NIF3L1, CFAP52, HPS3, MAX, CDK5RAP1, LSR, PATL2, NR4A1, LOXL4, RBKS, POLI, TBK1, PTPN23, PHACTR2, TPM1, DNASE2,
SLC25A13, SAT1, CARD8, CCDC83, TMEM59L, SMIM19, ZNF501, CCDC192, ARHGAP18, NT5DC3, EIF4E2, ALOXE3, LAD1, AAR2, TRAPPC12, COQ10A, NDFIP2, SUCO, MBD1, FBXO21, ATG12, EGLN3, PLPP6, DSTYK, MORC2,
TMEM134, ANGPTL8, RPS4X, ZNF225, LDB1, SFXN5, AMBP, RANBP1, DUSP7, SLC33A1, OTOP2, SERPINA3, KDSR, GGT5, ATXN2, ERAP2, EIF1, FKBP7, FLT3LG, SPCS1, RBFOX2, BARHL1, SURF2, NT5DC1, ABHD14A-ACY1,
VTN, CEP112, SUMF1, HBS1L, NTAN1, SLC7A7, CLYBL, TMEM222, SYNGR2, NANS, LACTB2, SPCS2, BNIP3L, SMAD3, IDH2, NEUROD4, INTS4, CARNMT1, ANKMY2, PARN, PRICKLE3, PDRG1, UNC80, TAF1B, SSBP4,
ISOC2, ILRUN, UGT2B4, STXBP4, COX16, SENP6, TRMT10C, USP28, PPP1R21, TOMM22, SNAP29, FBXL20, B3GALNT2, CFAP57, DYNLRB2, HMGB1, PAFAH2, REPIN1, PTMA, OPA1, MVK, SF3A2, TRMO, GTPBP6, EXOSC10,
TOB1, TIPIN, PRXL2B, KRTAP3-1, ARL6IP1, TYMP, SMG8, TEX10, TTI1, MVB12B, WDR7, WDR27, PDIA4, NEU3, GATA4, XPOT, TSC22D1, CUL4B, ADAM17, DELE1, USP7, AP5B1, CCDC97, ABCB10, CEBPB,
SLC36A1, CYP4X1, LRRC34, ATP6V1G2-DDX39B, CMTM3, SRRT, FBXL2, NCOA6, TPP2, NPM2, PPP1R15B, LSAMP, RUBCN, FUCA2, EIF2S1, RAPGEF6, HSPA1A, HSBP1, AUTS2, RNF146, NXF1, IL18R1, FANCB, PDK3, NAGA,
SYNJ1, GOLT1A, RPS17, SLC45A4, RNF213, STK4, B3GALT6, CWC25, SUPT5H, KLF11, COA6, ENTPD8, SDC1, ZBTB9, MSTO1, ZNF443, RNF43, PRRT1B, BAP1, RAP2C, TIMM10, NUP58, CYB5R4, TNS1, UBQLN4,
DAPK2, ARF6, NCOA4, FASTK, ACSS2, EXOSC4, STOM, XKR9, NR3C1, RBM22, SAP18, RSPRY1, OSBP2, LRRC58, IQGAP3, AGO2, MMP17, DPP9, CCNB1IP1, P3H1, NIPAL1, SSTR5, GNAL, RBMS1, ATP13A4,
MYO9A, RTKN, SLC4A2, NKAIN1, ACBD5, RIC8A, PAH, THADA, MLX, CHD4, G3BP1, ACSM2B, LYSET, ARFGEF2, GOT2, SMAD7, PPFIA3, MRPS25, PDCD5, RPL28, PRIM1, PLK2, ATOX1, DTX3L, CASC3

Transcription factor: TFE3 (transcription factor binding to IGHM enhancer 3)
